Disease: chronic progressive external ophthalmoplegia
Species: Homo sapiens
Database: Alliance of Genome Resources disease annotations
Description: A mitochondrial myopathy characterized by weakness of extraocular muscles, usually evident from bilateral ptosis and/or ophthalmoplegia, that has material basis in mitochondrial DNA deletions.
Identifier: DOID:12558
Synonyms: CPEO; Graefe's disease; Graefe disease; Mitochondrial Ocular Myopathy; ocular muscular dystrophy; Ocular Myopathy of Von Graefe Fuchs
Parent terms: is a ophthalmoplegia; is a mitochondrial myopathy
Child terms with annotated genes: autosomal dominant progressive external ophthalmoplegia with mitochondrial DNA deletions 2 (4); autosomal dominant progressive external ophthalmoplegia with mitochondrial DNA deletions 5 (2); autosomal dominant progressive external ophthalmoplegia with mitochondrial DNA deletions 6 (1); autosomal dominant progressive external ophthalmoplegia with mitochondrial DNA deletions 3 (1); autosomal dominant progressive external ophthalmoplegia 1 (1); autosomal dominant progressive external ophthalmoplegia with mitochondrial DNA deletions 4 (3); Kearns-Sayre syndrome (1); Progressive External Ophthalmoplegia with Mitochondrial DNA Deletions, Autosomal Recessive (6)
Evidence codes: IAGP association of genotype and phenotype; IEA electronic annotation

Associated genes (3):
- POLG (DNA polymerase gamma, catalytic subunit): implicated, IAGP PMID:17420318; IAGP PMID:16401742; IAGP PMID:12975295; 2 more | implicated via orthology, IEA based on MIP1 (Sce)
- SLC25A4 (solute carrier family 25 member 4): implicated, IAGP PMID:12565915; IAGP PMID:15792871
- TWNK (twinkle mtDNA helicase): implicated, IAGP PMID:11431692

Further genes annotated to more specific terms (12):
DNA2, TOP3A, SLC25A6, TFAM, POLG2, RRM1, SLC25A5, SLC25A31, RRM2B, TK2, RNASEH1, DGUOK
